optic primordium
Danio rerio, Alliance of Genome Resources curated wild-type expression

Portion of tissue that is part of the anterior neural keel and will form the optic vesicle.

Identifier: ZFA:0000570
Synonyms: eye field
Parent terms: is a anatomical entity; is a portion of tissue; part of anterior neural keel
Aspect: zebrafish anatomy

Genes expressed here (110):
- alpl (alkaline phosphatase, biomineralization associated): (Segmentation:1-4 somites, RNA in situ); (Segmentation:5-9 somites, RNA in situ); 1 more
- arhgap32b (Rho GTPase activating protein 32b): (Segmentation:1-4 somites, RNA in situ); (Segmentation:10-13 somites, RNA in situ); 1 more
- arhgef2a (Rho/Rac guanine nucleotide exchange factor 2a): (Segmentation:10-13 somites, RNA in situ); (Segmentation:5-9 somites, RNA in situ); 1 more
- arl4cb (ARF like GTPase 4Cb): (Segmentation:10-13 somites, RNA in situ); (Segmentation:1-4 somites, RNA in situ); 1 more
- arr3b (arrestin 3b, retinal (X-arrestin)): (Segmentation:1-4 somites, RNA in situ); (Segmentation:5-9 somites, RNA in situ); 1 more
- aspnat (aspartate N-acetyltransferase): (Segmentation:10-13 somites, RNA in situ); (Segmentation:1-4 somites, RNA in situ); 1 more
- atic (5-aminoimidazole-4-carboxamide ribonucleotide formyltransferase/IMP cyclohydrolase): (Segmentation:5-9 somites, RNA in situ); (Segmentation:10-13 somites, RNA in situ); 1 more
- b3gnt7 (UDP-GlcNAc:betaGal beta-1,3-N-acetylglucosaminyltransferase 7): (Segmentation:5-9 somites, RNA in situ); (Segmentation:10-13 somites, RNA in situ); 1 more
- bmpr1ba (bone morphogenetic protein receptor type 1Ba): (Segmentation:1-4 somites, RNA in situ); (Segmentation:5-9 somites, RNA in situ); 1 more
- boc (BOC cell adhesion associated, oncogene regulated): (Gastrula:Bud, RNA in situ) PMID:21115611
- cbsb (cystathionine beta-synthase b): (Segmentation:10-13 somites, RNA in situ); (Segmentation:1-4 somites, RNA in situ); 1 more
- cdon (cell adhesion associated, oncogene regulated): (Segmentation:1-4 somites, RNA in situ); (Segmentation:10-13 somites, RNA in situ); 1 more
- celsr1a (cadherin EGF LAG seven-pass G-type receptor 1a): (Segmentation:1-4 somites, RNA in situ) PMID:15882862
- chsy1 (chondroitin sulfate synthase 1): (Segmentation:1-4 somites, RNA in situ); (Segmentation:5-9 somites, RNA in situ); 1 more
- cited2 (Cbp/p300 interacting transactivator with ED-rich tail 2): (Segmentation:1-4 somites, RNA in situ); (Segmentation:10-13 somites, RNA in situ); 1 more
- cldn5a (claudin 5a): (Segmentation:5-9 somites, RNA in situ); (Segmentation:10-13 somites, RNA in situ); 1 more
- clic4 (CLIC family member 4): (Segmentation:5-9 somites, RNA in situ); (Segmentation:10-13 somites, RNA in situ); 1 more
- col15a1b (collagen, type XV, alpha 1b): (Segmentation:1-4 somites, RNA in situ) PMID:20549708
- col18a1a (collagen type XVIII alpha 1 chain a): (Segmentation:5-9 somites, RNA in situ); (Segmentation:1-4 somites, RNA in situ); 1 more
- cxcr4a (C-X-C motif chemokine receptor 4a): (Gastrula:Bud, RNA in situ) PMID:23079599; (Segmentation:5-9 somites, RNA in situ); 3 more
- dact1 (dishevelled binding antagonist of beta catenin 1): (Segmentation:10-13 somites, RNA in situ); (Segmentation:5-9 somites, RNA in situ); 1 more
- dclk2a (doublecortin like kinase 2a): (Segmentation:5-9 somites, RNA in situ); (Segmentation:10-13 somites, RNA in situ); 1 more
- dlst (dihydrolipoamide S-succinyltransferase): (Segmentation:10-13 somites, RNA in situ); (Segmentation:1-4 somites, RNA in situ); 1 more
- dmbx1a (diencephalon/mesencephalon homeobox 1a): (Segmentation:1-4 somites, RNA in situ) PMID:18446220
- dnmt3bb.1 (DNA methyltransferase 3 beta, tandem duplicate b.1): (Segmentation:10-13 somites, RNA in situ); (Segmentation:1-4 somites, RNA in situ); 1 more
- dre-mir-462 (microRNA 462): (Segmentation:1-4 somites, RNA in situ) PMID:26265472
- dtl (denticleless E3 ubiquitin protein ligase adapter): (Segmentation:10-13 somites, RNA in situ); (Segmentation:1-4 somites, RNA in situ); 1 more
- efna5a (ephrin A5a): (Segmentation:10-13 somites, RNA in situ); (Segmentation:5-9 somites, RNA in situ); 1 more
- efnb2a (ephrin B2a): (Segmentation:10-13 somites, RNA in situ); (Segmentation:5-9 somites, RNA in situ); 2 more
- eif4ebp3l (eukaryotic translation initiation factor 4E binding protein 3, like): (Segmentation:5-9 somites, RNA in situ); (Segmentation:1-4 somites, RNA in situ); 1 more
- exoc6 (exocyst complex component 6): (Segmentation:5-9 somites, RNA in situ); (Segmentation:1-4 somites, RNA in situ); 1 more
- fabp4a (fatty acid binding protein 4a): (Segmentation:1-4 somites, RNA in situ) PMID:27834346
- fam43a (family with sequence similarity 43 member A): (Segmentation:5-9 somites, RNA in situ); (Segmentation:10-13 somites, RNA in situ); 1 more
- fgfr1a (fibroblast growth factor receptor 1a): (Segmentation:5-9 somites, RNA in situ); (Segmentation:10-13 somites, RNA in situ); 1 more
- fgfrl1a (fibroblast growth factor receptor like 1a): (Segmentation:10-13 somites, RNA in situ); (Segmentation:5-9 somites, RNA in situ); 1 more
- flrt3 (fibronectin leucine rich transmembrane 3): (Segmentation:1-4 somites, RNA in situ); (Segmentation:5-9 somites, RNA in situ); 1 more
- foxe3 (forkhead box E3): (Gastrula:Bud, RNA in situ) PMID:19488987
- ftsj3 (FtsJ RNA 2'-O-methyltransferase 3): (Segmentation:5-9 somites, RNA in situ); (Segmentation:10-13 somites, RNA in situ); 1 more
- gfap (glial fibrillary acidic protein): (Segmentation:1-4 somites, RNA in situ); (Segmentation:5-9 somites, RNA in situ); 1 more
- gja1b (gap junction protein alpha 1b): (Segmentation:10-13 somites, RNA in situ); (Segmentation:1-4 somites, RNA in situ); 1 more
- gspt1 (G1 to S phase transition 1): (Segmentation:10-13 somites, RNA in situ); (Segmentation:5-9 somites, RNA in situ); 1 more
- hes1 (hes family bHLH transcription factor 1): (Segmentation:10-13 somites, RNA in situ); (Segmentation:5-9 somites, RNA in situ); 1 more
- hes4 (hes family bHLH transcription factor 4): (Gastrula:Bud, RNA in situ) PMID:40452564
- hspd1 (heat shock protein family D (Hsp60) member 1): (Segmentation:5-9 somites, RNA in situ); (Segmentation:1-4 somites, RNA in situ); 1 more
- il17rd (interleukin 17 receptor D): (Segmentation:10-13 somites, RNA in situ); (Segmentation:1-4 somites, RNA in situ); 1 more
- im:7155004 (im:7155004): (Segmentation:1-4 somites, RNA in situ); (Segmentation:10-13 somites, RNA in situ); 1 more
- lman1 (lectin, mannose binding 1): (Segmentation:1-4 somites, RNA in situ); (Segmentation:5-9 somites, RNA in situ); 1 more
- lrrtm1 (leucine rich repeat transmembrane neuronal 1): (Segmentation:1-4 somites, RNA in situ); (Segmentation:10-13 somites, RNA in situ); 1 more
- mab21l1 (mab-21-like 1): (Segmentation:1-4 somites, RNA in situ) PMID:21360786
- mab21l2 (mab-21-like 2): (Segmentation:5-9 somites, RNA in situ); (Segmentation:10-13 somites, RNA in situ); 5 more
- meis1b (Meis homeobox 1 b): (Segmentation:5-9 somites, RNA in situ); (Segmentation:10-13 somites, RNA in situ); 3 more
- meis2a (Meis homeobox 2a): (Segmentation:5-9 somites, RNA in situ); (Segmentation:1-4 somites, RNA in situ); 1 more
- meis2b (Meis homeobox 2b): (Segmentation:1-4 somites, RNA in situ); (Segmentation:10-13 somites, RNA in situ); 1 more
- met (MET proto-oncogene, receptor tyrosine kinase): (Segmentation:10-13 somites, RNA in situ); (Segmentation:5-9 somites, RNA in situ); 1 more
- morc3b (MORC family CW-type zinc finger 3b): (Segmentation:1-4 somites, RNA in situ); (Segmentation:10-13 somites, RNA in situ); 1 more
- msh6 (mutS homolog 6 (E. coli)): (Segmentation:10-13 somites, RNA in situ); (Segmentation:5-9 somites, RNA in situ); 1 more
- msx1a (muscle segment homeobox 1a): (Segmentation:5-9 somites, RNA in situ); (Segmentation:10-13 somites, RNA in situ); 1 more
- mthfd1b (methylenetetrahydrofolate dehydrogenase (NADP+ dependent) 1b): (Segmentation:1-4 somites, RNA in situ); (Segmentation:10-13 somites, RNA in situ); 1 more
- mtmr8 (myotubularin related protein 8): (Segmentation:10-13 somites, RNA in situ); (Segmentation:1-4 somites, RNA in situ); 1 more
- mych (myelocytomatosis oncogene homolog): (Segmentation:1-4 somites, RNA in situ) PMID:18446220
- nav2b (neuron navigator 2b): (Segmentation:5-9 somites, RNA in situ); (Segmentation:10-13 somites, RNA in situ); 1 more
- ncam1a (neural cell adhesion molecule 1a): (Segmentation:1-4 somites, RNA in situ); (Segmentation:5-9 somites, RNA in situ); 1 more
- nr2f5 (nuclear receptor subfamily 2, group F, member 5): (Segmentation:10-13 somites, RNA in situ); (Segmentation:5-9 somites, RNA in situ); 1 more
- otx2a (orthodenticle homeobox 2a): (Segmentation:1-4 somites, RNA in situ) PMID:8619954
- pard6gb (par-6 family cell polarity regulator gamma b): (Segmentation:10-13 somites, RNA in situ); (Segmentation:5-9 somites, RNA in situ); 1 more
- pax2a (paired box 2a): (Segmentation:5-9 somites, RNA in situ); (Segmentation:10-13 somites, RNA in situ); 2 more
- pax6a (paired box 6a): (Segmentation:1-4 somites, RNA in situ); (Segmentation:5-9 somites, RNA in situ); 1 more
- pax6b (paired box 6b): (Segmentation:1-4 somites, RNA in situ); (Segmentation:5-9 somites, RNA in situ); 1 more
- pdgfaa (platelet-derived growth factor alpha polypeptide a): (Segmentation:1-4 somites, RNA in situ); (Segmentation:10-13 somites, RNA in situ); 1 more
- pid1 (phosphotyrosine interaction domain containing 1): (Segmentation:5-9 somites, RNA in situ); (Segmentation:1-4 somites, RNA in situ); 1 more
- pik3ip1 (phosphoinositide-3-kinase interacting protein 1): (Segmentation:10-13 somites, RNA in situ); (Segmentation:1-4 somites, RNA in situ); 1 more
- pmpca (peptidase, mitochondrial processing subunit alpha): (Segmentation:1-4 somites, RNA in situ); (Segmentation:5-9 somites, RNA in situ); 1 more
- pprc1 (PPARG related coactivator 1): (Segmentation:5-9 somites, RNA in situ); (Segmentation:10-13 somites, RNA in situ); 1 more
- prickle1b (prickle homolog 1b): (Segmentation:5-9 somites, RNA in situ); (Segmentation:10-13 somites, RNA in situ); 1 more
- prickle2b (prickle homolog 2b): (Segmentation:5-9 somites, RNA in situ); (Segmentation:1-4 somites, RNA in situ); 1 more
- rab11fip4a (RAB11 family interacting protein 4 (class II) a): (Segmentation:5-9 somites, RNA in situ); (Segmentation:1-4 somites, RNA in situ); 1 more
- rassf8b (Ras association domain family member 8b): (Segmentation:1-4 somites, RNA in situ); (Segmentation:5-9 somites, RNA in situ); 1 more
- rax (retina and anterior neural fold homeobox): (Gastrula:Bud, RNA in situ) PMID:28928283; (Gastrula:Bud, RNA in situ) PMID:31910335; 14 more
- rnd1b (Rho family GTPase 1b): (Segmentation:1-4 somites, RNA in situ) PMID:23922899
- rorab (RAR-related orphan receptor A, paralog b): (Segmentation:1-4 somites, RNA in situ) PMID:17685489
- rrp36 (ribosomal RNA processing 36): (Segmentation:5-9 somites, RNA in situ); (Segmentation:10-13 somites, RNA in situ); 1 more
- rx1 (retinal homeobox gene 1): (Gastrula:Bud, RNA in situ) PMID:17998248; (Segmentation:1-4 somites, RNA in situ) PMID:16818451
- rx2 (retinal homeobox gene 2): (Gastrula:Bud, RNA in situ) PMID:17998248; (Segmentation:1-4 somites, RNA in situ) PMID:17634100; 1 more
- sb:cb11 (sb:cb11): (Segmentation:10-13 somites, RNA in situ); (Segmentation:5-9 somites, RNA in situ); 1 more
- scpep1 (serine carboxypeptidase 1): (Segmentation:5-9 somites, RNA in situ); (Segmentation:1-4 somites, RNA in situ); 1 more
- sema6a (sema domain, transmembrane domain (TM), and cytoplasmic domain, (semaphorin) 6A): (Segmentation:1-4 somites, RNA in situ) PMID:24917502
- serinc5 (serine incorporator 5): (Segmentation:5-9 somites, RNA in situ); (Segmentation:10-13 somites, RNA in situ); 1 more
- setd6 (SET domain containing 6, protein lysine methyltransferase): (Segmentation:5-9 somites, RNA in situ); (Segmentation:1-4 somites, RNA in situ); 1 more
- sh3bp4a (SH3-domain binding protein 4a): (Segmentation:10-13 somites, RNA in situ); (Segmentation:5-9 somites, RNA in situ); 1 more
- shisa2a (shisa family member 2a): (Segmentation:1-4 somites, RNA in situ); (Segmentation:10-13 somites, RNA in situ); 1 more
- si:ch211-153b23.5 (si:ch211-153b23.5): (Segmentation:1-4 somites, RNA in situ); (Segmentation:5-9 somites, RNA in situ); 1 more
- si:ch211-170d8.2 (si:ch211-170d8.2): (Segmentation:5-9 somites, RNA in situ); (Segmentation:1-4 somites, RNA in situ); 1 more
- si:ch73-364h19.1 (si:ch73-364h19.1): (Segmentation:1-4 somites, RNA in situ); (Segmentation:5-9 somites, RNA in situ); 1 more
- six3b (SIX homeobox 3b): (Segmentation:1-4 somites, RNA in situ) PMID:40607263; (Segmentation:1-4 somites, RNA in situ) PMID:18358464; 5 more
- smad1 (SMAD family member 1): (Segmentation:10-13 somites, RNA in situ); (Segmentation:5-9 somites, RNA in situ); 1 more
- sp7 (Sp7 transcription factor): (Segmentation:1-4 somites, RNA in situ); (Segmentation:5-9 somites, RNA in situ); 1 more
- stk40 (serine/threonine kinase 40): (Segmentation:10-13 somites, RNA in situ); (Segmentation:5-9 somites, RNA in situ); 1 more
- stm (starmaker): (Segmentation:10-13 somites, RNA in situ); (Segmentation:1-4 somites, RNA in situ); 1 more
- swap70b (switching B cell complex subunit SWAP70b): (Gastrula:Bud, RNA in situ) PMID:24177263; (Segmentation:5-9 somites, RNA in situ); 3 more
- tbx2b (T-box transcription factor 2b): (Segmentation:1-4 somites, RNA in situ); (Segmentation:1-4 somites, RNA in situ) PMID:10664151; 3 more
- tead3a (TEA domain family member 3 a): (Segmentation:1-4 somites, RNA in situ); (Segmentation:5-9 somites, RNA in situ); 1 more
- tfb2m (transcription factor B2, mitochondrial): (Segmentation:10-13 somites, RNA in situ); (Segmentation:5-9 somites, RNA in situ); 1 more
- traf4a (tnf receptor-associated factor 4a): (Segmentation:1-4 somites, RNA in situ) PMID:15749085; (Segmentation:1-4 somites, RNA in situ); 2 more
- twist1a (twist family bHLH transcription factor 1a): (Segmentation:1-4 somites, RNA in situ) PMID:17685477
- vcana (versican a): (Segmentation:5-9 somites, RNA in situ); (Segmentation:10-13 somites, RNA in situ); 1 more
- zfp36l1a (ZFP36 like 1 zinc finger CCCH-type a): (Segmentation:10-13 somites, RNA in situ); (Segmentation:1-4 somites, RNA in situ); 1 more
- zgc:172136 (zgc:172136): (Segmentation:1-4 somites, RNA in situ); (Segmentation:10-13 somites, RNA in situ); 1 more
- zic1 (zic family member 1 (odd-paired homolog, Drosophila)): (Gastrula:Bud, RNA in situ) PMID:11566855; (Gastrula:Bud, RNA in situ) PMID:29038508
- zic2a (zic family member 2 (odd-paired homolog, Drosophila), a): (Segmentation:1-4 somites, RNA in situ) PMID:18358464
- zic2b (zic family member 2 (odd-paired homolog, Drosophila) b): (Gastrula:Bud, RNA in situ) PMID:23937294
